ZNF232
Homo sapiens, Enrichr library BioPlex 2017

Set type: proteins that physically interact with the named protein or belong to its complex
Resource: http://bioplex.hms.harvard.edu/

Genes (40):
ZMYM6 ZBTB10 MPPED1 ZNF24 APPBP2 ZKSCAN1 RNF40 ZKSCAN5 SCAND3 ZSCAN30 ZNF445 P3H2 ZSCAN21 SCAND1 ZNF263 ZNF496 PGBD1 ZSCAN32 TRIO PPT2 PPP2R2D ZNF446 ZSCAN20 ZSCAN29 ZMYM1
TK1 FTO USP48 PPWD1 ZNF444 ZNF397 ZNF213 KLHL29 ZKSCAN4 ZKSCAN3 GTF2H2 ZNF174 ZKSCAN8 ZNF197 DLG3
